Relations of Homo sapiens GTF2A1 in curated interaction databases, through Pathway Commons

GTF2A1 interacts with ACTA1 (HPRD) [PMID 11780067]; ACTL6A (HPRD) [PMID 11780067]; AGRN (BioGRID) [PMID 29872149]; ARC (HPRD) [PMID 11780067]; ATG7 (BioGRID) [PMID 22863883]; ATP6V1C1 (BioGRID) [PMID 22863883]; BCAR1 (BioGRID) [PMID 33001583]; BCAT1 (IntAct/BioGRID) [PMID 28514442, 33961781]; BCL3 (BioGRID/HPRD) [PMID 9812988]; BIRC7 (IntAct/BioGRID) [PMID 32296183]; BLMH (BioGRID) [PMID 22863883]; BOP1 (BioGRID) [PMID 22863883]; CCNH (IntAct) [PMID 33707221]; CDK7 (IntAct) [PMID 33707221]; CNOT1 (BioGRID) [PMID 17643375]; CREB1 (IntAct/BioGRID) [PMID 20936779]; CSNK2A1 (HPRD) [PMID 11278496]; CSNK2A2 (HPRD) [PMID 11278496]; CUEDC2 (BioGRID) [PMID 26186194]; CYBC1 (IntAct/BioGRID) [PMID 26186194, 28514442, 33961781]; DNAJC8 (BioGRID) [PMID 33957083]; DOCK7 (BioGRID) [PMID 17643375]; ERCC2 (IntAct/DIP) [PMID 27193682, 33707221]; ERCC3 (IntAct/DIP) [PMID 27193682, 33707221]; ERN1 (IntAct) [PMID 32814053].
GTF2A1 interacts with EWSR1 (BioGRID) [PMID 24999758]; FAM20C (IntAct) [PMID 22582013]; FGFR3 (IntAct) [PMID 32814053]; FKBP1A (IntAct) [PMID 32814053]; GARS1 (BioGRID) [PMID 22863883]; GCN1 (BioGRID) [PMID 17643375]; GORASP2 (BioGRID) [PMID 22863883]; GTF2A2 (BIND/IntAct/DIP/BioGRID/HPRD) [PMID 7724559, 7958900, 8626665, 10570139, 11340159, 12972251 and 10 more]; GTF2B (IntAct/DIP/HPRD) [PMID 11780067, 27193682, 33707221]; GTF2E1 (IntAct/DIP/BioGRID/HPRD) [PMID 11509574, 11780067, 27193682, 33707221, 35831314]; GTF2E2 (IntAct/DIP/BioGRID/HPRD) [PMID 9618479, 11509574, 11780067, 27193682, 33707221, 35831314]; GTF2F1 (IntAct/DIP/BioGRID/HPRD) [PMID 11509574, 11780067, 27193682, 33707221, 35831314]; GTF2F2 (IntAct/DIP) [PMID 27193682, 33707221]; GTF2H1 (IntAct) [PMID 33707221]; GTF2H2 (IntAct/DIP) [PMID 27193682, 33707221]; GTF2H3 (IntAct/DIP) [PMID 27193682, 33707221]; GTF2H4 (IntAct/DIP/HPRD) [PMID 11780067, 27193682, 33707221]; GTF2H5 (IntAct/DIP) [PMID 27193682, 33707221]; HMGB1 (BioGRID) [PMID 9880542]; HNRNPA1 (BioGRID) [PMID 17643375]; HNRNPH1 (BioGRID) [PMID 26760575]; HRAS (IntAct) [PMID 32814053]; HSPA9 (BioGRID) [PMID 17643375]; HTRA4 (IntAct/BioGRID) [PMID 31470122]; HUWE1 (BioGRID) [PMID 25147182].
GTF2A1 interacts with INPPL1 (IntAct/BioGRID) [PMID 26186194, 28514442, 33961781]; KDM5B (BioGRID) [PMID 19336002]; LMNA (BioGRID) [PMID 22412018]; MAPK7 (IntAct/BioGRID) [PMID 32707033]; ME1 (BioGRID) [PMID 22863883]; MED1 (HPRD) [PMID 11780067]; MED10 (IntAct) [PMID 33707221]; MED11 (IntAct) [PMID 33707221]; MED14 (IntAct) [PMID 33707221]; MED15 (IntAct) [PMID 33707221]; MED16 (IntAct) [PMID 33707221]; MED17 (IntAct) [PMID 33707221]; MED18 (IntAct) [PMID 33707221]; MED19 (IntAct) [PMID 33707221]; MED20 (IntAct) [PMID 33707221]; MED21 (IntAct/HPRD) [PMID 11780067, 33707221]; MED22 (IntAct) [PMID 33707221]; MED23 (IntAct) [PMID 33707221]; MED24 (IntAct) [PMID 33707221]; MED25 (IntAct) [PMID 33707221]; MED27 (IntAct) [PMID 33707221]; MED28 (IntAct) [PMID 33707221]; MED29 (IntAct) [PMID 33707221]; MED30 (IntAct) [PMID 33707221]; MED31 (IntAct) [PMID 33707221].
GTF2A1 interacts with MED4 (IntAct) [PMID 33707221]; MED6 (IntAct) [PMID 33707221]; MED7 (IntAct) [PMID 33707221]; MED8 (IntAct) [PMID 33707221]; MED9 (IntAct) [PMID 33707221]; MKX (BioGRID) [PMID 19235719]; MNAT1 (IntAct) [PMID 33707221]; MYC (BioGRID) [PMID 30415952]; MYLK2 (BioGRID) [PMID 17643375]; NAA40 (BioGRID) [PMID 33916271]; NCOA6 (BioGRID) [PMID 10567404]; NFYA (IntAct/BioGRID) [PMID 25416956, 31515488, 32296183]; NIBAN2 (BioGRID) [PMID 22863883]; NUP50 (BioGRID) [PMID 34079125]; PDIA6 (BioGRID) [PMID 22863883]; POLR2A (IntAct/DIP) [PMID 27193682, 33707221]; POLR2B (IntAct/DIP) [PMID 27193682, 33707221]; POLR2C (IntAct/DIP) [PMID 27193682, 33707221]; POLR2D (IntAct/DIP) [PMID 27193682, 33707221]; POLR2E (IntAct/DIP) [PMID 27193682, 33707221]; POLR2F (IntAct/DIP) [PMID 27193682, 33707221]; POLR2G (IntAct/DIP) [PMID 27193682, 33707221]; POLR2H (IntAct/DIP) [PMID 27193682, 33707221]; POLR2I (IntAct/DIP) [PMID 27193682, 33707221]; POLR2J (IntAct/DIP) [PMID 27193682, 33707221].
GTF2A1 interacts with POLR2K (IntAct/DIP) [PMID 27193682, 33707221]; POLR2L (IntAct/DIP) [PMID 27193682, 33707221]; PRR20A (BioGRID) [PMID 32296183]; PRR20B (BioGRID) [PMID 32296183]; PRR20C (BioGRID) [PMID 32296183]; PRR20D (IntAct/BioGRID) [PMID 32296183]; PRR20E (BioGRID) [PMID 32296183]; PSMC6 (IntAct/BioGRID) [PMID 32296183]; PTCD2 (IntAct/BioGRID) [PMID 26186194, 28514442, 33961781]; PTMA (BioGRID) [PMID 26344197]; RDX (BioGRID) [PMID 22863883]; RNF4 (BioGRID) [PMID 29180619]; RNF43 (BioGRID) [PMID 34702444]; RPUSD2 (BioGRID) [PMID 22863883]; SARS1 (BioGRID) [PMID 22863883]; SCHIP1 (IntAct) [PMID 20195357]; SHMT2 (BioGRID) [PMID 22658674]; SIRT1 (BioGRID) [PMID 22939629]; SMARCA4 (HPRD) [PMID 11780067]; SMARCB1 (HPRD) [PMID 11780067]; SMARCC1 (HPRD) [PMID 11780067]; SMARCC2 (HPRD) [PMID 11780067]; SMARCD1 (HPRD) [PMID 11780067]; SMARCE1 (HPRD) [PMID 11780067]; SNCA (BioGRID) [PMID 36634849].
GTF2A1 interacts with SNX6 (BioGRID) [PMID 22863883]; SP1 (BioGRID) [PMID 32115405]; SP4 (IntAct/BioGRID) [PMID 32296183]; TAF1 (BioGRID/HPRD) [PMID 7958900, 11278496, 11780067]; TAF4 (BioGRID) [PMID 17643375]; TAF4B (BIND/BioGRID) [PMID 15601843]; TAF5 (BioGRID) [PMID 17643375]; TAF6 (BioGRID) [PMID 17643375]; TAF7 (BioGRID) [PMID 35831314]; TASP1 (HPRD) [PMID 16537915]; TBCD (BioGRID) [PMID 22863883]; TBP (BIND/IntAct/DIP/BioGRID/HPRD) [PMID 1889091, 2247058, 7724559, 7958900, 8006019, 9603936 and 12 more]; TBPL1 (IntAct/BioGRID/HPRD) [PMID 10570139, 17353931, 17643375, 24835508, 26186194, 28514442 and 2 more]; TBPL2 (BioGRID) [PMID 17643375]; TCEA1 (IntAct/DIP) [PMID 27193682]; TERF2 (BioGRID) [PMID 20811636]; TLK2 (IntAct) [PMID 33323470]; TP53 (BioGRID/HPRD) [PMID 11340159, 35831314]; TRIP4 (HPRD) [PMID 10454579]; TUBB (HPRD) [PMID 11780067]; UGDH (BioGRID) [PMID 22863883]; XRCC6 (BioGRID) [PMID 30585729]; ZEB1 (BioGRID) [PMID 22939629].
GTF2A1 is in a complex with GTF2A2 (IntAct/CORUM) [PMID 2247058, 7958899, 8224848, 8626665, 8692860, 8870495 and 6 more]; GTF2B (CORUM) [PMID 2247058]; TAF1 (CORUM) [PMID 2247058]; TAF10 (CORUM) [PMID 2247058]; TAF11 (CORUM) [PMID 2247058]; TAF12 (CORUM) [PMID 2247058]; TAF13 (CORUM) [PMID 2247058]; TAF2 (CORUM) [PMID 2247058]; TAF3 (CORUM) [PMID 2247058]; TAF4 (CORUM) [PMID 2247058]; TAF5 (CORUM) [PMID 2247058]; TAF6 (CORUM) [PMID 2247058]; TAF7 (CORUM) [PMID 2247058]; TAF9 (CORUM) [PMID 2247058]; TBP (CORUM) [PMID 2247058]; TERF2 (CORUM) [PMID 10570139].